Organism: Homo sapiens
Source: Enrichr library Rare Diseases AutoRIF ARCHS4 Predictions
Set type: genes associated with a disease
Resource: https://amp.pharm.mssm.edu/geneshot/

Genes (200):
A2ML1, ABCA12, ADGRF4, AHNAK2, ALDH3B2, ALOX12B, ALOXE3, ALS2CL, ANXA8, ANXA8L1, AP1M2, AQP3, ARHGEF5, ASPRV1, BNC1, BPIFC, C1orf116, CALML3, CALML5, CAPN1, CAPNS2, CASP14, CBLC, CDC42BPG, CDH1,
CDH3, CDSN, CERS3, CLCA2, CLDN1, CLTB, CNFN, CNOT12, COL17A1, CRCT1, CRYBG2, CSTA, CTC-518B2.8, CWH43, DEFB4A, DEFB4B, DMKN, DSC1, DSC2, DSC3, DSG1, DSG3, DSP, DUOXA1, EHF,
EPHX3, EPN3, EPS8L1, ESRP1, ESRP2, EVPL, FAM25A, FAT2, FERMT1, FGFBP1, FLG, FLG2, FOXN1, FXYD3, GALNT3, GJB2, GJB3, GJB4, GJB5, GJB6, GPR15LG, GPR87, GRHL1, GRHL2, GRHL3,
HR, IFFO2, IL20RB, IL36G, IL36RN, IRF6, ITGB6, IVL, JUP, KCTD11, KLF5, KLK10, KLK13, KLK5, KLK7, KLK8, KPLCE, KPRP, KRT1, KRT10, KRT14, KRT16, KRT16P3, KRT17, KRT5,
KRT6A, KRT6B, KRT6C, KRT75, KRTDAP, LAD1, LAMA3, LAMB3, LAMC2, LCE1A, LCE1B, LCE1C, LCE1E, LCE1F, LCE2A, LCE2B, LCE2C, LCE2D, LCE3D, LCE6A, LGALS7, LGALS7B, LORICRIN, LY6D, LY6G6C,
LYPD3, MPZL2, NCCRP1, NDRG1, NECTIN1, NECTIN4, NHSL3, PERP, PGLYRP3, PGLYRP4, PI3, PKP1, PKP3, PLA2G2F, PLA2G4E, PLA2G4F, PNLIPRP3, POF1B, PPL, PPP1R13L, PROM2, PRSS22, PTHLH, RAB25, RARG,
RHCG, RHOD, RIPK4, RNF39, RP1-20N18.10, S100A14, S100A16, S100A7, S100A7A, SACK1B, SACK1C, SACK1G, SACK1H, SBSN, SCEL, SDC1, SEMA3F, SERINC2, SERPINB12, SERPINB13, SERPINB4, SERPINB5, SFN, SLURP1, SOX15,
SPINK5, SPINT1, SPRR1A, SPRR1B, SPRR2A, SPRR2B, SPRR2D, SPRR2E, SPRR2F, SPRR2G, ST14, SULT2B1, TACSTD2, TGM1, TGM3, TMEM40, TMEM79, TMPRSS11D, TNS4, TP63, TRIM29, WFDC12, WFDC5, ZNF185, ZNF750

Gene set: Keratoderma palmoplantar deafness
